Organism: Rattus norvegicus
Source: miEAA, miRBase Family precursor

microRNAs (2):
rno-mir-126a, rno-mir-126b

microRNA set: mir-126
